Ephrin type-B receptor 6 (EPHB6)
Therapeutic Target Database, literature-reported target

Gene: EPHB6
Synonyms: Tyrosine-protein kinase-defective receptor EPH-6; HEP
Class: Kinase
Function: Binds to ephrin-B1 and ephrin-B2. Modulates cell adhesion and migration by exerting both positive and negative effects upon stimulation with ephrin-B2. Inhibits JNK activation, T-cell receptor-induced IL-2 secretion and CD25 expression upon stimulation with ephrin-B2. Kinase-defective receptor for members of the ephrin-B family.

Drugs by highest clinical status
Investigative: PMID23489211C20 (inhibitor)
